positive regulation of peptide hormone secretion
Homo sapiens, Gene Ontology annotations

Any process that increases the rate, frequency, or extent of the regulated release of a peptide hormone from secretory granules.

Identifier: GO:0090277
Parent terms: is a positive regulation of peptide secretion; is a positive regulation of hormone secretion; is a regulation of peptide hormone secretion
Regulates: positively regulates peptide hormone secretion
Child terms with annotated genes: positive regulation of insulin secretion (82); positive regulation of corticotropin secretion (7); positive regulation of corticotropin-releasing hormone secretion (2); positive regulation of growth hormone secretion (8); positive regulation of glucagon secretion (2); positive regulation of somatostatin secretion (1); positive regulation of prolactin secretion (2)
Aspect: biological process
Evidence codes: IDA direct assay; IEA electronic annotation; IMP mutant phenotype; ISS sequence or structural similarity; TAS traceable author statement

Genes annotated directly (10):
- HFE (homeostatic iron regulator): involved in, IMP (has input HAMP) PMID:21173098
- FGA (fibrinogen alpha chain): involved in, IDA (has input EDN1; occurs in endothelial cell) PMID:19193866; IEA
- FGB (fibrinogen beta chain): involved in, IDA (has input EDN1; occurs in endothelial cell) PMID:19193866
- PRKD1 (protein kinase D1): involved in, IEA
- RASL10B (RAS like family 10 member B): involved in, ISS
- FGG (fibrinogen gamma chain): involved in, IDA (has input EDN1; occurs in endothelial cell) PMID:19193866; IEA
- INS (insulin): involved in, TAS (has input LEP) PMID:11387233
- GRP (gastrin releasing peptide): involved in, ISS
- ILDR1 (immunoglobulin like domain containing receptor 1): acts upstream of or within, ISS
- TFR2 (transferrin receptor 2): involved in, IMP (has input HAMP) PMID:21173098

Further genes annotated to more specific terms (100):
PSMD9, CRHR2, GHRH, TRPA1, SIRT3, AIMP1, HNF1A, AACS, GPER1, ITSN1, LRRC8A, GCK, ADCY8, CAPN10, CRH, CARTPT, PRKACB, TNFSF11, UCN3, MLXIPL, NR0B2, PPP3CB, C2CD2L, TARDBP, NADK,
IRS2, GHRHR, JAK2, RBP4, UCN, ALDOA, PPARD, ABAT, CD38, FFAR4, SELENOT, TM7SF3, NR1H4, SYBU, MRGPRE, NNAT, GLUD1, STX4, RAC1, OSBP, CAMP, PRKACG, RAB8B, PCK2, DOC2B,
PRKCA, EFNA5, NMU, NEUROD1, NKX6-1, RAPGEF3, CRHR1, ACSL4, PRKACA, PDX1, TUNAR, GCG, ARRB1, GPLD1, RAPGEF4, ABCC8, BLK, TRPM5, NLGN2, DYNLL1, RPH3AL, FFAR1, ADCYAP1, OXCT1, PRKN,
RFX6, ISL1, GABBR1, CASR, SLC2A2, TCF7L2, MCU, HLA-DRB1, TRPM4, DRD2, SLC30A8, CACNG4, SCT, BAIAP3, CACNA2D1, GPRC6A, GHRL, GIPR, MYRIP, PLA2G6, SIRT6, BAD, SOX4, ECRG4, GNAS
